# Esophageal atresia

Organism: Homo sapiens
Source: Enrichr library Rare Diseases GeneRIF Gene Lists
Set type: genes associated with a disease
Resource: https://www.ncbi.nlm.nih.gov/gene/about-generif

Genes (27):
CAMK2A CHD7 EFNB2 EFTUD2 FANCA FCGBP FGF8 FOXF1 GLI2 GLI3 GSTM1 GSTP1 GSTT1 LPP MIR17HG MTG2 MYCN NOG PCSK5 PTF1A SHH SOX2 TBX2 TBX4 TCOF1
UBE2A ZIC3
